# Abnormal neuron morphology

Organism: Homo sapiens
Source: DisGeNET, all sources
Class: Anatomical Abnormality

Score 0.1 to 0.3 (3):
PRKAR1B, ZNF335, UNC80

Score below 0.1, mostly text-mined (5):
- MTOR (mechanistic target of rapamycin kinase)
- HSPA5 (heat shock protein family A (Hsp70) member 5)
- SPAST (spastin)
- SIL1 (SIL1 nucleotide exchange factor)
- SIK1 (salt inducible kinase 1)

UMLS: C4022739
